GO term: cellular response to UV-B
Species: Xenopus laevis
Database: Gene Ontology annotations
Description: Any process that results in a change in state or activity of a cell (in terms of movement, secretion, enzyme production, gene expression, etc.) as a result of a UV-B radiation stimulus. UV-B radiation (UV-B light) spans the wavelengths 280 to 315 nm.
Identifier: GO:0071493
Synonyms: cellular response to medium wave ultraviolet light stimulus; cellular response to medium wave ultraviolet radiation stimulus; cellular response to UV-B light stimulus; cellular response to UV-B radiation stimulus; cellular response to UVB light stimulus; cellular response to UVB radiation stimulus
Parent terms: is a response to UV-B; is a cellular response to UV
Aspect: biological process
Evidence codes: ISS sequence or structural similarity

Genes annotated directly (2):
- crip1.S (cysteine-rich protein 1 (intestinal) S homeolog): acts upstream of or within, ISS
- crip1.L (cysteine-rich protein 1 (intestinal) L homeolog): acts upstream of or within, ISS
